Disease: Coronary Restenosis
Species: Homo sapiens
Database: DisGeNET, all sources
UMLS: C0948480
Class: Disease or Syndrome

Score 0.3 or more (5):
ACE, MMP3, TNF, MTHFR, ADIPOQ

Score 0.1 to 0.3 (6):
CDH13, LOX, MMP7, MYC, NPY5R, MAPK1

Score below 0.1, mostly text-mined (5):
TP53 CETP MMP2 TLR2 PARVB
